Organism: Mus musculus
Source: MSigDB 2026.2.Mm, GO molecular function

Members (30):
Pde7a Enpp1 Mpped2 Pde7b Mpped1 Pde1a Pde8a Pde5a Pde6c Pde4a Pde3b Adprm Pde3a Prune1 Pde4c Pde6h Pde6d Gm45837 Pde1b Pde4b Pde9a Pde4d Pde6b Pde6a Cnp
Pde8b Pde1c Pde10a Pde11a Pde6g

Set: GOMF_CYCLIC_NUCLEOTIDE_PHOSPHODIESTERASE_ACTIVITY
cyclic-nucleotide phosphodiesterase activity
Exact source: GO:0004112
